tyrosine metabolic process (GO:0006570)
Caenorhabditis elegans, WormEnrichr library Coexpression Predicted GO Biological Process 2018

Set type: genes predicted for the term from their co-expression with genes already linked to it

Genes (162):
aagr-1, abhd-3.2, abt-4, AC3.5, acl-7, acox-1.4, act-5, adt-2, aldo-1, alp-1, amt-4, apy-1, aqp-7, asb-2, asg-2, asp-1, asp-14, asp-2, asp-3, asp-5, B0303.11, bar-1, bas-1, bcat-1, C01B10.3,
C04E12.4, C14H10.3, C18B2.5, C26B9.5, C31H5.6, catp-7, cbl-1, cdr-2, ceh-18, cept-1, cln-3.3, cnnm-2, cpz-2, csq-1, cth-2, ctl-2, ctsa-1.2, ctsa-2, ctsa-3.1, cysl-1, daf-22, dhcr-24, dhp-1, dhs-28, dlk-1,
dpy-31, dpyd-1, elo-2, ets-9, F09E5.3, F35C8.5, F56F10.1, faah-1, fbl-1, fshr-1, fut-8, gas-1, gba-1, gcp-2.1, gob-1, got-1.2, gpa-12, gpd-2, gpd-3, gst-10, gst-42, gta-1, gtl-1, haao-1, haf-4,
haf-9, hpd-1, inx-16, ipp-5, irg-4, K07E3.4, K12H4.7, kcc-2, kgb-1, kin-1, kin-16, kin-2, kin-29, klf-1, kmo-1, kynu-1, lev-11, lin-18, mans-2, mca-2, mec-5, mlc-1, mlc-2, mlt-7, mrp-1,
mup-2, mxl-3, nekl-3, nhr-8, nhx-2, nkb-3, nlp-40, nspg-6, oatr-1, pah-1, pat-12, pbo-4, pcp-1, pcp-2, pcp-3, pcp-4, pept-1, pept-3, pgp-3, pmt-1, pmt-2, prdh-1, pxl-1, R07E3.1, R09F10.1,
R102.4, ras-1, rhr-1, saeg-1, sgk-1, slc-36.2, sma-5, smp-2, snf-3, spl-1, srdh-1, strt-10, sulp-7, T16G12.1, tax-6, tdo-2, tmem-135, tni-4, trak-1, twk-8, unc-27, unc-43, vha-1, vha-12, vha-14,
vha-16, vha-20, vha-4, vha-5, vha-6, Y16B4A.2, Y32F6A.4, Y38F2AR.12, Y47G6A.5, Y7A5A.1, zipt-13, zipt-2.1
